Transcription factor: ZIM3 (zinc finger imprinted 3)
Species: Homo sapiens
Database: ChEA3 tissue library, upper GI
Content: genes co-expressed with the factor in samples of this tissue

Co-expressed genes (300):
RP11-341D18.2, AC002543.2, KRTAP5-7, TMPRSS9, NF1P9, NRBF2P3, KRT90P, DMRT2, RP11-1084J3.1, AMY1A, RP11-74M13.4, RP11-453D16.2, SPDYE22P, PRDM13, C11orf21, EEF1DP4, PAICSP4, TRMT112P6, SPMIP3, ACSM4, PPIAP31, RHAG, C2orf15, CR1L, SERPINI1,
GAPDHP76, IQCF3, TMEM120B, RP11-32P22.1, MSTN, CICP11, NTAN1P3, RP5-837I24.5, TSPAN32, HADHAP1, RAB2B, AC012066.1, RP11-79P5.10, BPIFC, HMGB3P22, ALOX12P2, HMBS, GNGT2, PHOSPHO1, HPR, HBBP1, CEP152, RP11-543E8.2, ATG4A, EPB42,
SNX29, KLF1, GOLGA8VP, HSPB2, PPP1R21, SCN2B, TMCC2, GCM1, RPL12P42, ALAS2, YPEL4, AC069542.1, RPL21P122, SLC11A1, RP11-266L9.1, CTA-85E5.6, RPL12P36, CTD-2587H24.1, SECISBP2, MGAT4EP, RPS4XP9, ADGRB3, RP11-58E21.1, SIGLECL1, ELL3,
ZFP37, ARL11, RP11-195F19.5, GYPA, ZBTB8A, NANOS1, RUNDC3A, RPL22P19, G0S2, MED8, UPF2, RP11-153I24.5, HBQ1, HOXA6, MAP1LC3B, RP11-366M4.11, RP11-33B1.1, CTH, TEAD2, C10orf88, NBPF17P, PLIN5, TTLL2, TRIM60P18, NEURL2,
SELENBP1, CDC7, SLC25A39, SLC47A1, ATP5PBP1, C9orf78, EYA4, RP11-526D8.11, USP9YP4, RP11-428L21.2, ARL4A, AHSP, ATP13A5, A1CF, NUGGC, TENT5C, GNB5, ATP6V0E1P1, SPIB, LPIN2, CHCHD6, RO60, XPC, AC243756.1, AC004824.1,
AC004824.2, CTD-2319I12.10, SLC25A37, NBEAP1, MEIOC, MTND4P30, PPP1R2B, SLC7A13, ANKRD26P1, ARG1, TMEM14B, ACKR1, FAM217A, OR4A14P, TRIM58, KRT8P30, RP11-366I13.3, ZNF556, RSAD2, COL6A4P2, GLB1L3, RP11-494K3.2, RP11-209M4.1, C2orf81, PTCD1,
SCAPER, SEC62, RPL7P36, TRMT9B, MED16, ALKAL2, STK33, OVCH2, RAP2C, NFATC4, PEAR1, LY6G6D, GYPB, MTCO2P11, RP11-366M4.1, CEP290, DYRK3, RP11-809N8.5, ANKRD13D, KCNJ10, SNX18P8, FAM117B, CCNB3P1, CYP4X1, PHYKPL,
RP11-520B13.8, HSD11B1L, PLA2G2C, NUP210L, PLSCR5, LYL1, CFAP263, CCDC142, RHBDL3, OAZ3, ABCC13, UBAP1L, GLRX5, ZNF252P, SLC2A5, GUK1, IFTAP, TYR, RP11-174O3.3, FAM221B, RP11-793K1.1, AC108925.1, RP11-327P2.7, ZKSCAN5, SCLY,
RPL13AP17, GAPDHP1, LCA5, PMS2P6, MNS1, BRIP1, CHSY1, TCL1A, RP11-313P13.4, CABP4, KEL, ACADL, FGFR1OP2, CNTNAP5, MIEN1, CTRC, EXT1, PHTF1, SVBP, FECH, NTAN1, AK6, POM121L1P, PLEK2, TSR2,
CHST11, AP3M2, GDF5-AS1, TTC16, ANKRD55, ACP1, GGNBP1, MYO3B, ABAT, ZNF451, BCL2L11, DCUN1D1, MPP1, COL23A1, CCNDBP1, SDS, POU3F4, SPEF2, OSBP2, RPL18AP8, GPN1, MIMS2, MLANA, EEF1A1P12, HPS1,
IL23R, CASP16P, TREH, RPL36AP33, AMY1B, UBE2V1P2, SLC19A1, BLVRB, BCAS4, PDZD7, KCNK17, LRRD1, RP11-395M19.1, RP11-252A24.2, KIAA2012, PDE8B, ANKRD26, LLPAC-136A2.1, RP11-504P24.5, GPR37, SERPINA12, RP11-570L14.1, MTND2P11, SCAND3P1, ACSM6,
RP11-42D20.1, ART5, PRKCA, CFAP299, MAEL, BIK, DDX55P1, KLHL13, ZNF66, TNFRSF9, DCK, URI1, GSTZ1, OPRL1, DRD1, ACSM2A, RP11-307A17.2, RP11-310N16.1, ZNF283, RPL5P28, RP11-114H23.3, HSD17B7P2, UTP11, SIX2, SPAG8
